Gene list: PMC2966895__F2
Species: Homo sapiens
Database: Harmonizome dataset PFOCR Pathway Figure Associations 2024
Description: Complement-targeted therapeutics (Pathway Figure Optical Character Recognition, )
Study: PMC2966895
Link: https://pfocr.wikipathways.org/figures/PMC2966895__F2.html
Set type: pathway
Association: protein-pathway associations extracted from figures in published literature
Measurement: association by literature curation

Genes (9):
- CP (ceruloplasmin)
- C4A (complement C4A (Chido/Rodgers blood group))
- C1S (complement C1s)
- CD59 (CD59 molecule (CD59 blood group))
- C4B (complement C4B (Chido/Rodgers blood group))
- CR1 (complement C3b/C4b receptor 1 (Knops blood group))
- C2 (complement C2)
- C3 (complement C3)
- SMCP (sperm mitochondria associated cysteine rich protein)
